Organism: Bos taurus
Source: Gene Ontology annotations
Aspect: biological process
Evidence codes: IEA electronic annotation; ISA sequence alignment

Genes annotated directly (2):
- KCNMA1 (potassium calcium-activated channel subfamily M alpha 1): involved in, ISA PMID:8973172
- SCN11A (sodium voltage-gated channel alpha subunit 11): involved in, IEA

Further genes annotated to more specific terms (2):
- CHRNA3 (cholinergic receptor nicotinic alpha 3 subunit)
- CHRNB4 (cholinergic receptor nicotinic beta 4 subunit)

GO term: micturition
The regulation of body fluids process in which parasympathetic nerves stimulate the bladder wall muscle to contract and expel urine from the body.
Identifier: GO:0060073
Synonyms: urination; urine voiding
Parent terms: is a renal system process; is a excretion
Child terms with annotated genes: smooth muscle contraction involved in micturition (1); synaptic transmission involved in micturition (2)
